dendritic spine head
Macaca mulatta, Gene Ontology annotations

Distal part of the dendritic spine, that carries the post-synaptic density.

Identifier: GO:0044327
Parent terms: is a cellular anatomical structure; part of dendritic spine
Aspect: cellular component
Evidence codes: ISS sequence or structural similarity

Genes annotated directly (1):
- GPER1 (G protein-coupled estrogen receptor 1): located in, ISS
